# mitochondrion transport along microtubule

Organism: Sus scrofa
Source: Gene Ontology annotations
Aspect: biological process
Evidence codes: IBA biological aspect of ancestor; IEA electronic annotation; ISS sequence or structural similarity

The directed movement of a mitochondrion along a microtubule, mediated by motor proteins.

Genes annotated directly (2):
- KIFBP (kinesin family binding protein): involved in, IEA
- RHOT2 (ras homolog family member T2): involved in, IBA; IEA; ISS

Further genes annotated to more specific terms (13):
- KIF5B (kinesin family member 5B)
- SYBU (syntabulin)
- LOC100520992 (protein ARMCX6)
- HDAC6 (histone deacetylase 6)
- ARMCX3 (armadillo repeat containing X-linked 3)
- KIFC2 (kinesin family member C2)
- NEFL (neurofilament light chain)
- KIF5C (kinesin family member 5C)
- ARMCX2 (armadillo repeat containing X-linked 2)
- SPAST (spastin)
- ACTR10 (actin related protein 10)
- HIF1A (hypoxia inducible factor 1 subunit alpha)
- HSBP1 (heat shock factor binding protein 1)

Identifier: GO:0047497
Synonyms: mitochondrial migration along microtubule; mitochondrial transport along microtubule
Parent terms: is a establishment of mitochondrion localization, microtubule-mediated; is a organelle transport along microtubule
Child terms with annotated genes: axonal transport of mitochondrion (13)
